# amino acid kinase activity

Organism: Sus scrofa
Source: Gene Ontology annotations
Aspect: molecular function
Evidence codes: IBA biological aspect of ancestor

Catalysis of the transfer of a phosphate group, usually from ATP, to an amino acid substrate.

Genes annotated directly (1):
- HYKK (hydroxylysine kinase): enables, IBA

Further genes annotated to more specific terms (1):
ALDH18A1

Identifier: GO:0019202
Parent terms: is a kinase activity
Child terms with annotated genes: glutamate 5-kinase activity (1); hydroxylysine kinase activity (1)
